microRNA set: neuron projection morphogenesis (GO:0048812)
Species: Mus musculus
Database: miEAA, GO Annotations indirect mature

microRNAs (126):
- mmu-let-7b-5p
- mmu-let-7d-5p
- mmu-let-7e-5p
- mmu-miR-1187
- mmu-miR-1192
- mmu-miR-1195
- mmu-miR-1198-5p
- mmu-miR-124-3p
- mmu-miR-124-5p
- mmu-miR-1264-3p
- mmu-miR-128-3p
- mmu-miR-129-5p
- mmu-miR-136-5p
- mmu-miR-139-3p
- mmu-miR-144-3p
- mmu-miR-146a-5p
- mmu-miR-149-5p
- mmu-miR-15a-5p
- mmu-miR-17-5p
- mmu-miR-181a-5p
- mmu-miR-1894-5p
- mmu-miR-1903
- mmu-miR-190a-5p
- mmu-miR-194-5p
- mmu-miR-1954
- mmu-miR-1969
- mmu-miR-19b-3p
- mmu-miR-1a-3p
- mmu-miR-1b-5p
- mmu-miR-205-5p
- mmu-miR-206-3p
- mmu-miR-210-3p
- mmu-miR-219a-5p
- mmu-miR-222-3p
- mmu-miR-223-3p
- mmu-miR-24-3p
- mmu-miR-26a-5p
- mmu-miR-27a-3p
- mmu-miR-27b-3p
- mmu-miR-297a-5p
- mmu-miR-297b-5p
- mmu-miR-297c-5p
- mmu-miR-301b-3p
- mmu-miR-3065-5p
- mmu-miR-3082-5p
- mmu-miR-3088-3p
- mmu-miR-3089-3p
- mmu-miR-3089-5p
- mmu-miR-3097-3p
- mmu-miR-3097-5p
- mmu-miR-30a-5p
- mmu-miR-30c-5p
- mmu-miR-30d-5p
- mmu-miR-30e-5p
- mmu-miR-31-5p
- mmu-miR-324-3p
- mmu-miR-325-3p
- mmu-miR-327
- mmu-miR-329-3p
- mmu-miR-340-5p
- mmu-miR-3470b
- mmu-miR-3473c
- mmu-miR-3474
- mmu-miR-34b-5p
- mmu-miR-362-3p
- mmu-miR-362-5p
- mmu-miR-375-3p
- mmu-miR-381-3p
- mmu-miR-3967
- mmu-miR-425-5p
- mmu-miR-431-5p
- mmu-miR-433-3p
- mmu-miR-452-5p
- mmu-miR-466a-5p
- mmu-miR-466b-3p
- mmu-miR-466c-3p
- mmu-miR-466d-5p
- mmu-miR-466e-5p
- mmu-miR-466f
- mmu-miR-466f-3p
- mmu-miR-466h-5p
- mmu-miR-466i-3p
- mmu-miR-466i-5p
- mmu-miR-466j
- mmu-miR-466k
- mmu-miR-466l-3p
- mmu-miR-466l-5p
- mmu-miR-466m-3p
- mmu-miR-466m-5p
- mmu-miR-466n-5p
- mmu-miR-466o-3p
- mmu-miR-466p-3p
- mmu-miR-466p-5p
- mmu-miR-466q
- mmu-miR-467f
- mmu-miR-467g
- mmu-miR-495-3p
- mmu-miR-503-5p
- mmu-miR-5099
- mmu-miR-5101
- mmu-miR-511-3p
- mmu-miR-5121
- mmu-miR-5126
- mmu-miR-539-5p
- mmu-miR-541-5p
- mmu-miR-590-3p
- mmu-miR-592-5p
- mmu-miR-665-3p
- mmu-miR-669b-5p
- mmu-miR-669c-3p
- mmu-miR-669e-5p
- mmu-miR-669m-5p
- mmu-miR-669n
- mmu-miR-673-5p
- mmu-miR-677-5p
- mmu-miR-692
- mmu-miR-706
- mmu-miR-707
- mmu-miR-713
- mmu-miR-717
- mmu-miR-743a-3p
- mmu-miR-743b-3p
- mmu-miR-758-3p
- mmu-miR-759
- mmu-miR-7b-5p
- mmu-miR-804
